MRNA Binding (GO:0003729)
Homo sapiens, Enrichr library GO Molecular Function 2026

Set type: genes annotated to a Gene Ontology molecular function
Resource: http://www.geneontology.org/

Genes (339):
A1CF, ACO1, ACTR8, ADARB1, ADARB2, AGO2, ALYREF, ANGEL1, ANGEL2, AQR, ARC, ATXN2, ATXN2L, AUH, BOLL, C1QBP, CALR, CAPRIN1, CARHSP1, CCT5, CDC40, CELF1, CELF2, CELF3, CELF4,
CELF5, CELF6, CIRBP, CLUH, CNBP, CPEB1, CPEB2, CPEB3, CPEB4, CPSF6, CPSF7, CRYZ, CSDC2, CSDE1, CSTF2, CSTF2T, CSTF3, DAZ1, DAZ2, DAZ3, DAZ4, DAZAP1, DAZL, DCP1A, DCP1B,
DDX17, DDX19A, DDX19B, DDX20, DDX21, DDX23, DDX25, DDX39A, DDX39B, DDX3X, DDX3Y, DDX4, DDX41, DDX43, DDX5, DDX50, DDX53, DDX59, DDX6, DHFR, DHFR2, DHX33, DHX36, DHX9, DND1,
DPPA5, DXO, EDC3, EIF2A, EIF2S2, EIF3D, EIF4A1, EIF4A3, EIF4E, EIF4E2, EIF4ENIF1, EIF4G1, EIF4G2, EIF4G3, ELAVL1, ELAVL2, ELAVL4, ESRP1, ESRP2, ETF1, FMR1, FUBP1, FUBP3, FXR1, FXR2,
FYTTD1, G3BP1, G3BP2, GEMIN5, GNL3, GRSF1, HDLBP, HNRNPA0, HNRNPA1, HNRNPA1L2, HNRNPA1L3, HNRNPA2B1, HNRNPA3, HNRNPAB, HNRNPC, HNRNPK, HNRNPL, HNRNPLL, HNRNPR, HNRNPU, IGF2BP1, IGF2BP2, IGF2BP3, IREB2, KHDRBS1,
KHDRBS2, KHDRBS3, KHNYN, KHSRP, L1TD1, LARP1, LARP4, LARP4B, LARP6, LIN28A, LIN28B, LRPPRC, LSM1, LSM14A, LSM14B, LSM8, LUC7L, LUC7L2, LUC7L3, METTL14, METTL3, MRPL1, MRPL12, MRPL13, MRPS7,
MSI1, MSI2, MYH10, N4BP1, NANOS1, NANOS2, NANOS3, NCBP1, NCBP2, NCBP3, NELFE, NICOL1, NOCT, NOVA1, NOVA2, NSRP1, NUCLEOLIN, NUDT16, NUDT21, NUP98, NYNRIN, PABPC1, PABPC1L, PABPC1L2A, PABPC3,
PABPC4, PABPC4L, PABPC5, PARK7, PARN, PCBP1, PCBP2, PCBP3, PCBP4, PCF11, PEG10, PIWIL1, PKM, POLDIP3, PPHLN1, PPIE, PPP1R21, PPP1R8, PTBP1, PTBP2, PTBP3, PUM1, PUM2, PUM3, PURB,
QKI, RBFOX1, RBFOX2, RBFOX3, RBM14, RBM15, RBM15B, RBM19, RBM20, RBM24, RBM25, RBM3, RBM38, RBM4, RBM42, RBM44, RBM46, RBM47, RBM4B, RBM5, RBM8A, RBMS1, RBMS2, RBMS3, RBMX,
RBMXL1, RBMXL2, RBMXL3, RBMY1A1, RBMY1B, RBMY1C, RBMY1D, RBMY1E, RBMY1F, RBPMS, RBPMS2, RC3H1, RC3H2, RIDA, RNF20, RNF40, RNPS1, RPL13A, RPL24, RPL26, RPL35, RPL41, RPL5, RPL7, RPS13,
RPS14, RPS2, RPS26, RPS3, RPS3A, RPS5, RPS7, RSL1D1, SAMD4A, SAMD4B, SCAF8, SECISBP2, SECISBP2L, SERBP1, SF1, SF3B1, SF3B6, SHFL, SHMT1, SLBP, SLC4A1AP, SLIRP, SLPI, SNIP1, SNRNP35,
SNRNP70, SPEN, SRBD1, SRRM2, SRRM3, SRRM4, SRSF1, SRSF10, SRSF12, SRSF2, SRSF3, SRSF4, SRSF5, SRSF6, SRSF7, SRSF8, SRSF9, SSB, STAU1, STAU2, SUPT5H, SYNCRIP, TARDBP, TDRD7, TEX13A,
TEX13B, TEX13C, TEX13D, THOC2, THOC5, TIA1, TIAL1, TP53, TPR, TRA2A, TRA2B, TUT1, TYMS, UNK, UPF3A, UPF3B, UTP23, XPO5, YBX3, YTHDC1, YTHDF1, YTHDF2, YTHDF3, ZAR1, ZAR1L,
ZC3H11A, ZC3H11B, ZC3H11C, ZC3H11D, ZC3H12A, ZC3H12B, ZC3H12C, ZC3H12D, ZC3H14, ZCCHC13, ZFP36, ZFP36L1, ZNF385A, ZNF638
